# PA2G4 (proliferation-associated 2G4)

Organism: Homo sapiens
Source: ChEA3 tissue library, heart
Content: genes co-expressed with the factor in samples of this tissue

Co-expressed genes (300):
UTP4 CDC123 WDR77 PRKAB1 DDX19B CSNK2A1 TMEM254 MYG1 PSPC1 RPP38 TAF5L ITFG2 TUBA1B DGUOK CHTOP EXOSC10 CENPN SIAH1 EIF4E2 EAF1 USP10 PRMT5 GTF3C2 PHB1 DONSON
HSPA14 SLC37A4 TTC4 ZNRF1 NOP14 PHKG2 NSFL1C NOB1 PSMD7 SGO1 UBE2L3 NIFK ZNF232 FAM86C1P KNOP1 FAM86B1 CENPV RPS10 IK MYADM MRPL9 ODF2 BMS1 RP11-113C12.4 FAM149B1
HNRNPA1L2 UBE2V1 NOL10 RBM4B STAM GPN1 DTNB CDK2 KCTD13 PABPC4 API5 ERVK3-1 FAM86DP NVL RP3-337H4.6 SUV39H1 OIP5 CKS1B CCDC86 NUP37 BEND3 MRPS6 RP11-15H20.8 XKR5 ZNF778
PCBP1 ZBED3 KAZN RPS15 ZSCAN32 ACBD6 MED27 AFG3L1P ZC3HC1 DGCR8 FOXK2 FKBP4 RNF26 PCGF3 MON1B GNPNAT1 CHRNA5 CFAP20 MPHOSPH10 MYCL ANKRD13C-DT EIF4ENIF1 NARS2 LRRC37BP1 MRPS2
HAUS5 DCP1A FBXW8 EIF2B2 EMC9 BACH2 ST13 TMEM18 MRPS31 GUSB MAL2 NBDY CCNF NUTF2 MTA1 DET1 POLR1H RBFA RP11-423H2.1 KCTD14 PITPNA ZNF256 KCNN2 TRABD2B NUS1
COCH EBPL BCRP3 RP13-726E6.2 RIPK4 METTL17 ATXN7L3B UNC119B FAM53C EEF2KMT BICD1 AC007875.2 KHDRBS2 ELOA VPS52 TUBA1C POLR1E ZC3H12B BAALC PYM1 DPY30 CARHSP1 CHCHD5 CERS2 ZKSCAN2
ANKEF1 ING5 MED6 MPDU1 ZDHHC4 RRP7A TMEM128 MED4 HAUS2 NAA60 PRKX FAM86B3P APOBEC3B RAMAC TBCE CYB5B HAUS4 SCG3 PCTP OBI1 RP11-465B22.3 CLUHP3 MRGBP SPIN4 KTI12
EMG1 COA6 MYB SELENON HDAC3 GFER MTRF1L PRDM4 APOBEC3F ARSL WDR89 DPH3 KDM4D AARSD1 INTS12 SURF6 RCL1 SHQ1 TNFRSF13C RITA1 VSIG10 PTPN9 DFFA PDPK1 WBP11
PCBP2 RPL7L1 ZC3H10 MNAT1 BPHL NKD1 TCTN2 ZNF689 MRPS31P5 VENTX GFOD3P CENPBD1P NFATC3 TMC7 ZNF761 GTF2IP20 ZNF701 L3MBTL2 CRISPLD1 ZBTB45 MTERF1 WWOX SORD SLC50A1 BET1L
FN3KRP STIM2 CLSTN2 PPIE MYCBP ALG10 ZNF174 DNMBP ZNRF2P2 PDXDC1 FAM86JP ZBTB35 FAM86EP ZNF574 SETD4 AMMECR1L TCF7L2 MDC1 MAP2K1 ZNF140 RNF32 RNF2 CTD-2116N17.1 ATP6AP1L EXO5
RP11-384K6.6 CFAP92 LSM1 TEN1-CDK3 BRD3OS SLC12A5 GRM3 ZNF786 HSD11B2 ZNF341 TIMM9 SENP8 ZNF629 SORD2P ZNF286B LL22NC03-80A10.6 THUMPD3 B3GALT5 SLX4 OGFOD2 SYNE4 SMAD1 ZFTA ZCCHC17 PPFIA1
BEST4 BRI3BP BCR YWHAE ASRGL1 CCDC150P1 EIF6 MLLT11 MORC2 DHX57 ALKBH6 SNAPC5 DNAAF4 EXOC3L2 ZNF600 USP3 AGAP6 KDM8 KIF9 TRIM17 HLA-DPB2 ZSWIM9 ST7 HNRNPA1L3 PARG
